UACC-812
Homo sapiens, Harmonizome dataset GDSC Cell Line Gene Expression Profiles

disease: ductal carcinoma (Cell Line Ontology, CLO_0009467)

Set type: cell line
Association: gene-cell line associations by differential expression of gene across cell lines
Measurement: gene expression by microarray

High expression (357):
CLN5, CASC3, WIPF2, RARA, MED24, PSMD3, RUSC1, RPN2, SUPT6H, ADAR, GUCY1B2, UPK3A, KRT24, SERHL, UCHL3, MUC1, SCAMP3, SERHL2, MAPKAPK2, ATP5MC1, SHPK, CST4, GOLM1, DPM3, PSMB3,
CRABP2, HSD17B1, RAPGEFL1, ADORA1, KRT35, TMED3, MCM3AP, PIP4K2B, PCGF2, EMC6, TFF1, BLTP2, CDC6, COX6C, CYFIP1, NDRG3, MSMB, RND1, MSTO1, TMBIM4, P2RX2, MRPL9, METRN, ERAL1, TAC3,
ERBB2, DCAF11, ACOX2, ATP5F1E, BCAS4, CDK12, ZNF442, CDK16, TRIM62, DPM1, SLC5A6, E2F4, SNX27, GALNT6, PMVK, STS, ST3GAL1, TFF3, PTPN1, EIF2AK1, VAPB, PPP1R3D, NPEPL1, PDE4DIP, SDF2,
CWC25, RABIF, TAX1BP3, PNMT, RALGAPB, KIAA0319L, TRAF4, ENSA, NHERF1, ELAC2, LY6E, SMG5, OAZ3, CACNA1C, SLC50A1, MED1, SPDEF, KCNF1, GUSB, KRT32, ETNK2, A4GALT, CA12, ZNF652, CTSD,
NUCKS1, ODF1, PAPOLB, SNCG, SCGB2A2, FBXL18, ALDH4A1, PEX11A, OR3A2, GNAS, CTSZ, NCOA6, SRY, DLEU1, MAFK, RPL19, GRB7, CCT3, SLC22A5, KCNK15, FDPS, DNAAF5, KBTBD4, DYNLRB1, HPX,
PITPNM3, TLE6, FBLN2, GDPD3, RAE1, PGAP3, PPT1, MMRN2, IQCE, FCN2, GAPDH, AHCY, PUDP, TRPV1, SLC25A44, ABHD11, FETUB, YY1AP1, SDF2L1, SEPTIN9, LASP1, AURKA, TAOK1, TMEM80, TELO2,
APH1A, CHRND, PLXNB2, SCGB1D2, STIMATE, UBA1, NT5C2, FXYD3, DSCR4, EPS8L1, DRC8, TNS4, GSDMB, OTOR, ABCA4, ZNF75D, SOD1, FLOT2, DNASE1, HDAC11, RPL23, GALNT10, CYB5R1, NAT8, TRIM17,
STARD3, RGS11, IGFBP5, TMEM11, DAG1, ISG20L2, UROS, SYCP2, UNC119, RPL23A, CLTB, PPIL2, S100A9, TPM3, MTX1, PLA2G10, SLC9A7, DES, KRT8P12, PADI2, YWHAQ, NDUFA2, ANXA9, NOTCH2NLA, CES1P1,
LINC00312, CACNA1F, CFL1, KL, KIF13B, CLN3, DHRS7B, PGK2, INPP5A, WNT8B, RAB1B, IL3, GAN, VAMP8, SPIDR, HK1, RCAN1, NR2E3, INPP5J, DOP1B, CTPS2, EFHD1, PHF11, PMS2P4, CACNG4,
LRP3, DAP3, CALCOCO2, GABBR2, CSF3, SMPD2, LMNA, IVL, ZFTRAF1, KCNJ1, EMC3, TEX261, ESR1, PEX11B, CPNE3, CGA, KLHL22, ATP6AP1, ZNF217, DKKL1, HIPK1, PLAAT4, SMARCE1, ZIM2, SLC25A1,
RMND5B, RHBG, SRGAP3, PAK4, NUDT7, WDR55, PVALB, SNF8, NELFCD, WFS1, ANGPTL7, SEC61A2, IGLC2, CLPTM1, RBMXL2, SLC9A2, UBE2Z, VPS37C, HNF4A, RASSF7, TCTA, SCAMP1, PLIN1, UQCRQ, LY6G6C,
PHB1, PSMA6, CST2, FMO6P, RXFP3, EMP2, CUEDC1, GSS, GRINA, PDE12, DCLRE1B, SFTPB, ATP4A, REG3A, HOXC10, FBP1, SYNGR2, TM7SF2, NENF, NABP2, PYCR3, FLAD1, IGLV6-57, THAP7, DNAJC3,
KLHL25, SCCPDH, ATP6V0A4, OR1A1, TNFRSF10C, NOCT, UQCR11, KRT8, SNRPE, PSG9, TGFB3, SF3B4, CAMP, GFUS, TJP3, ARFIP2, GJC2, SRC, SUV39H1, RAB26, GPAA1, PPP2R1B, ZNF552, ELAVL3, GPR137,
LTB4R2, CRCP, SSR2, SLC26A6, CD163, TMEM176A, SLC39A1, KCNA2, CLCN1, ELF5, MOS, GDPD5, HAS1, ZNF157, RHO, VWA1, ADRA2C, TSGA10, TECTA, P2RY13, PAOX, PIP, DPP3, DPAGT1, SLC4A8,
BCAS1, AP1B1, SLC17A4, PRAMEF5, TDRKH, SLC13A2, GRID2

Low expression (174):
BDH2, CRELD1, GPALPP1, AUH, TUBGCP3, RNF6, TADA2A, ING1, SIAH1, POT1, PPWD1, REV1, SLC16A1, FTL, DNAH3, ERCC5, MYL6B, DTWD1, TMOD3, ZNF143, CCNG2, DNMBP, GSTA1, PRR3, LIN7C,
NRAS, ZBTB20, IFRD1, BBS7, TSPAN31, ATF7IP, PIGC, NOL8, BTN3A1, PCID2, CDK8, SNU13, JMJD1C, AZI2, NMD3, MTRF1, SERTAD2, RAB3IL1, CA11, SPTLC1, MED28, ZCCHC4, ZNF277, TCEAL9, CLDND1,
HOXA5, UCKL1, TANK, ASNSD1, NOD1, SPAG16, CCNB1IP1, ASXL1, VPS54, POLRMT, AKR1B1, PLS3, BET1, KIAA0753, KLHL7, NR1D2, FBXL5, HNRNPR, KDM3A, MANBA, TP53BP2, ARHGEF10, WDR12, EXTL2, ASAP1,
HSPBAP1, DERA, TMEFF1, DBP, TTC33, HSD17B11, IFIT1, UBE2H, BCAS2, DPH5, CENPQ, GPN1, NDUFA5, FAT4, CREB1, DMTF1, ZNF33B, PRPSAP2, TIMM8A, SLC7A11, RBM34, ARL4D, EXOSC8, AMT, WDR70,
EIF4A2, GTF3C3, UPF3A, STK38L, MAPK6, TGDS, GIT2, MAD2L1BP, PMS1, TP53BP1, CUL4A, PPP1R12A, ZNF274, POU4F1, METTL4, YY1, ZFAND5, EIF3F, TRRAP, KRIT1, NABP1, TAF13, ABL2, SUPT3H, TYW1,
GET3, CAMSAP1, ZFHX4, CD80, TVP23B, TAF1A, IVNS1ABP, TLK1, RBM28, IFI16, SDHAF3, PANK2, CGGBP1, ZSCAN5A, SPEN, LINC00339, MAPRE2, RPUSD2, MED21, NUP54, TUT1, MAGOH, PRMT3, RABGGTB, EXOC4,
PCMTD2, STAT6, ZNF133, CYP20A1, TNFRSF17, IRF4, RANBP2, STAT2, GABRR2, ATF2, PFDN2, CCDC88A, SARS1, TCERG1, OSGEPL1, NXT1, POFUT1, POU4F2, NME7, KDM5C, BTN2A2, NOTCH1, NOAZFP, NUDT6
